Disease: cleft lip
Species: Mus musculus
Database: Alliance of Genome Resources disease annotations
Description: An orofacial cleft that is characterized by a congenital defect in the upper lip where the maxillary prominence fails to merge with the merged medial nasal prominences.
Identifier: DOID:9296
Synonyms: cheiloschisis; Cleft Lips; Cleft lip with or without cleft palate; complete unilateral cleft lip; Harelip; hare lip
Parent terms: is a orofacial cleft; is a Mouth Abnormalities; is a lip disease
Child terms with annotated genes: popliteal pterygium syndrome (3); Van der Woude syndrome (2); Rapp-Hodgkin syndrome (1); EEC syndrome (2); Peters plus syndrome (1); orofacial cleft 11 (1); ankyloblepharon-ectodermal defects-cleft lip/palate syndrome (1); uveal coloboma-cleft lip and palate-intellectual disability (1); cleft palate, cardiac defects, and intellectual disability (1); Larsen syndrome (1); BILATERAL CLEFT LIP (2)
Evidence codes: IEA electronic annotation; TAS traceable author statement

Associated genes (16):
- Bmp4 (bone morphogenetic protein 4): implicated via orthology, IEA based on BMP4 (Hsa)
- Cdh1 (cadherin 1): implicated via orthology, IEA based on CDH1 (Hsa)
- Fgf1 (fibroblast growth factor 1): implicated via orthology, IEA based on FGF1 (Hsa)
- Fgfr1 (fibroblast growth factor receptor 1): implicated via orthology, IEA based on FGFR1 (Hsa)
- Gdf6 (growth differentiation factor 6): implicated via orthology, IEA based on GDF6 (Hsa)
- Irf6 (interferon regulatory factor 6): implicated, TAS (Irf6<tm1Bcsl>) PMID:27369589 | implicated via orthology, IEA based on IRF6 (Hsa)
- Kif7 (kinesin family member 7): implicated via orthology, IEA based on KIF7 (Hsa)
- Msx1 (msh homeobox 1): implicated via orthology, IEA based on MSX1 (Hsa)
- Mthfd1 (methylenetetrahydrofolate dehydrogenase (NADP+ dependent), methenyltetrahydrofolate cyclohydrolase, formyltetrahydrofolate synthase): implicated via orthology, IEA based on MTHFD1 (Hsa)
- Mthfr (methylenetetrahydrofolate reductase): implicated via orthology, IEA based on MTHFR (Hsa)
- Nectin1 (nectin cell adhesion molecule 1): implicated via orthology, IEA based on NECTIN1 (Hsa)
- Nog (noggin): implicated via orthology, IEA based on NOG (Hsa)
- Pomt1 (protein-O-mannosyltransferase 1): implicated via orthology, IEA based on POMT1 (Hsa)
- Sdc2 (syndecan 2): implicated via orthology, IEA based on SDC2 (Hsa)
- Slc19a1 (solute carrier family 19 (folate transporter), member 1): implicated via orthology, IEA based on SLC19A1 (Hsa)
- Tox3 (TOX high mobility group box family member 3): implicated via orthology, IEA based on TOX3 (Hsa)

Further genes annotated to more specific terms (10):
Flnb, Ctnnd1, Trp63, Meis2, Grhl3, Yap1, Chuk, B3glct, Ripk4, Arhgap29
